Organism: Arabidopsis thaliana
Source: AGRIS AtRegNet

Confirmed direct targets, PMID 25533953 (2):
- VND7 (vascular related NAC-domain protein 7)
- PAL4 (phenylalanine ammonia-lyase 4)

Transcription factor: AT5G64220
